hsa-miR-365
Homo sapiens, miRecords validated targets

Validated targets (1):
- HDAC4 (histone deacetylase 4): PMID 21856783
